proteasome regulatory particle
Caenorhabditis elegans, Gene Ontology annotations

A multisubunit complex, which caps one or both ends of the proteasome core complex. This complex recognizes and unfolds ubiquitinated proteins, and translocates them to the proteasome core complex.

Identifier: GO:0005838
Synonyms: PA700-dependent proteasome activator
Parent terms: is a protein-containing complex; part of proteasome accessory complex
Child terms with annotated genes: proteasome regulatory particle, base subcomplex (12); proteasome regulatory particle, lid subcomplex (12)
Aspect: cellular component
Evidence codes: IEA electronic annotation; ISS sequence or structural similarity

Genes annotated directly (4):
- rpn-8 (26S proteasome non-ATPase regulatory subunit 7): part of, IEA
- rpn-9 (26S proteasome non-ATPase regulatory subunit 13): part of, ISS PMID:11559592
- rpn-11 (26S proteasome non-ATPase regulatory subunit 14): part of, ISS PMID:11559592
- rpn-12 (26S proteasome non-ATPase regulatory subunit 8): part of, IEA; ISS PMID:11559592

Further genes annotated to more specific terms (20):
- rpn-13 (Proteasomal ubiquitin receptor ADRM1 homolog)
- C10G11.8 (AAA+ ATPase domain-containing protein)
- rpt-3 (putative 26S proteasome regulatory subunit 6B)
- rpn-10 (26S proteasome non-ATPase regulatory subunit 4)
- rpt-6 (26S proteasome regulatory subunit 8)
- rpn-2 (26S proteasome non-ATPase regulatory subunit 1)
- rpn-7 (26S proteasome non-ATPase regulatory subunit 6)
- F56F11.4 (AAA+ ATPase domain-containing protein)
- rpn-3 (26S proteasome non-ATPase regulatory subunit 3)
- F37A4.5 (Mov34/MPN/PAD-1 family protein)
- psmd-9 (putative 26S proteasome non-ATPase regulatory subunit 9)
- dss-1 (putative 26S proteasome complex subunit dss-1)
- rpt-4 (putative 26S proteasome regulatory subunit 10B)
- rpn-5 (PCI domain-containing protein)
- rpn-6.1 (putative 26S proteasome regulatory subunit rpn-6.1)
- rpt-2 (putative 26S proteasome regulatory subunit 4)
- rpn-1 (26S proteasome non-ATPase regulatory subunit 2)
- rpt-5 (26S protease regulatory subunit 6A)
- rpt-1 (26S proteasome regulatory subunit 7)
- rpn-6.2 (putative 26S proteasome regulatory subunit rpn-6.2)
